Organism: Homo sapiens
Source: DSigDB
Evidence: PubChem bioassay activity

Targets (4):
- AR (androgen receptor): Potency 0.0027 uM; Ratio Potency (uM) 0.00325022 uM
- ESR1 (estrogen receptor 1): Potency 0.0341 uM; Potency 0.6122 uM; Ratio Potency (uM) 1.17527 uM
- NFE2L2 (NFE2 like bZIP transcription factor 2): Potency 6.0696 uM; Ratio Potency (uM) 7.07659 uM
- NR3C1 (nuclear receptor subfamily 3 group C member 1): Potency 2.4373 uM

Compound: Trenbolone
